Relations of Homo sapiens ZRSR2 in curated interaction databases, through Pathway Commons

ZRSR2 interacts with APP (BioGRID) [PMID 21832049]; C1QBP (IntAct/BioGRID) [PMID 26186194, 28514442, 33961781]; C8orf33 (BioGRID) [PMID 26186194]; CCDC97 (IntAct/BioGRID) [PMID 26186194, 28514442, 33961781]; CCNL1 (IntAct/BioGRID) [PMID 32296183]; CDK11B (IntAct/BioGRID) [PMID 26186194, 28514442]; CHERP (IntAct/BioGRID) [PMID 26186194, 28514442, 33961781]; CLK1 (BioGRID) [PMID 34133714]; CLK2 (IntAct/BioGRID) [PMID 25416956, 32296183, 34133714]; DHX15 (HPRD) [PMID 15146077]; DSCR9 (IntAct) [PMID 35914814]; DVL3 (IntAct/BioGRID) [PMID 32296183]; EMC2 (IntAct/BioGRID) [PMID 26496610]; FZR1 (BioGRID) [PMID 33306668]; GPATCH11 (IntAct/BioGRID) [PMID 26186194, 28514442, 33961781]; GTPBP4 (BioGRID) [PMID 26186194]; HAL (IntAct/BioGRID) [PMID 26186194, 28514442, 33961781]; HSCB (IntAct) [PMID 24606901]; JMJD6 (IntAct/BioGRID) [PMID 26186194, 28514442, 33961781]; KHDC4 (IntAct/BioGRID) [PMID 32296183]; LUC7L2 (IntAct/BioGRID) [PMID 32296183, 34133714]; NKTR (IntAct/BioGRID) [PMID 26186194, 28514442, 33961781]; PDCD7 (IntAct/BioGRID/HPRD) [PMID 15146077, 26186194, 28514442, 33961781]; PHF5A (BioGRID) [PMID 33961781]; PRPF6 (BioGRID) [PMID 34133714].
ZRSR2 interacts with RBM17 (IntAct/BioGRID) [PMID 26186194, 28514442, 33961781]; RBM5 (IntAct/BioGRID) [PMID 26186194, 28514442, 33961781]; REP15 (IntAct/BioGRID) [PMID 32296183]; RNPC3 (IntAct/BioGRID) [PMID 26186194, 28514442, 33961781]; RPL10A (BioGRID) [PMID 26186194]; RPL15 (BioGRID) [PMID 26186194]; RPL26L1 (IntAct/BioGRID) [PMID 26186194, 28514442, 33961781]; RPL5 (IntAct/BioGRID) [PMID 28514442]; RPS27L (BioGRID) [PMID 34133714]; SART1 (BioGRID) [PMID 26186194]; SDCBP2 (IntAct/BioGRID) [PMID 25416956, 31515488, 32296183]; SERPINB8 (IntAct/BioGRID) [PMID 26186194, 28514442, 33961781]; SF3A1 (IntAct/BioGRID) [PMID 26186194, 28514442, 33961781]; SF3A3 (IntAct/BioGRID) [PMID 26186194, 28514442, 33961781]; SF3B1 (IntAct/BioGRID/HPRD) [PMID 15146077, 26186194, 28514442, 33961781, 35271311]; SF3B2 (IntAct/BioGRID) [PMID 26186194, 28514442, 33961781]; SF3B3 (BioGRID) [PMID 35271311]; SF3B6 (BioGRID/HPRD) [PMID 15146077, 35271311]; SLC4A1AP (IntAct/BioGRID) [PMID 26186194, 28514442, 33961781]; SNRNP35 (IntAct/BioGRID/HPRD) [PMID 15146077, 26186194, 28514442, 33961781]; SNRNP48 (IntAct/BioGRID) [PMID 26186194, 28514442, 33961781]; SNRPB (BioGRID) [PMID 33961781, 35271311]; SNRPD1 (HPRD) [PMID 15146077]; SNRPD2 (BioGRID/HPRD) [PMID 15146077, 35271311]; SNRPD3 (BioGRID/HPRD) [PMID 15146077, 33961781].
ZRSR2 interacts with SNRPE (IntAct/BioGRID/HPRD) [PMID 15146077, 28514442, 33961781]; SNRPF (IntAct/BioGRID/HPRD) [PMID 15146077, 28514442, 33961781, 35271311]; SNRPG (BioGRID/HPRD) [PMID 15146077, 28514442, 33961781]; SNRPGP15 (IntAct) [PMID 28514442]; SNRPN (IntAct/BioGRID) [PMID 28514442, 33961781]; SPATS2L (BioGRID) [PMID 34133714]; SPTY2D1 (IntAct/BioGRID) [PMID 26186194, 28514442]; SRPK1 (IntAct/BioGRID) [PMID 23602568, 26186194, 28514442, 33961781]; SRPK2 (IntAct/BioGRID) [PMID 23602568, 25416956, 26186194, 28514442, 32296183, 33961781 and 1 more]; SRRM4 (IntAct/BioGRID) [PMID 32296183, 34133714]; SRSF1 (BioGRID/HPRD) [PMID 9237760, 34133714]; SRSF2 (HPRD) [PMID 9237760]; SRSF5 (IntAct/BioGRID) [PMID 32296183]; SSX2IP (IntAct/BioGRID) [PMID 25416956, 26186194, 28514442, 33961781]; STK4 (IntAct) [PMID 23386615]; TEPSIN (IntAct/BioGRID) [PMID 32296183]; TNFAIP8L1 (IntAct/BioGRID) [PMID 32296183]; TP53 (BioGRID) [PMID 32807901]; TRPM3 (IntAct/BioGRID) [PMID 26186194, 28514442, 33961781]; TTC33 (IntAct/BioGRID) [PMID 26186194, 28514442, 33961781]; U2AF1 (HPRD) [PMID 9237760]; U2AF2 (HPRD) [PMID 9237760]; U2SURP (IntAct/BioGRID) [PMID 26186194, 28514442, 33961781]; ZCRB1 (IntAct/BioGRID) [PMID 26186194, 28514442, 33961781]; ZMAT5 (IntAct/BioGRID) [PMID 26186194, 28514442, 33961781].
ZRSR2 interacts with ZRSR2P1 (IntAct/BioGRID) [PMID 26186194, 28514442, 32296183, 33961781].
ZRSR2 is in a complex with DHX15 (CORUM) [PMID 15146077]; PDCD7 (CORUM) [PMID 15146077]; PRPF8 (CORUM) [PMID 15146077]; RNPC3 (CORUM) [PMID 15146077]; SF3B1 (CORUM) [PMID 15146077]; SF3B2 (CORUM) [PMID 15146077]; SF3B3 (CORUM) [PMID 15146077]; SF3B4 (CORUM) [PMID 15146077]; SF3B5 (CORUM) [PMID 15146077]; SF3B6 (CORUM) [PMID 15146077]; SNRNP25 (CORUM) [PMID 15146077]; SNRNP35 (CORUM) [PMID 15146077]; SNRNP48 (CORUM) [PMID 15146077]; SNRPB (CORUM) [PMID 15146077]; SNRPD1 (CORUM) [PMID 15146077]; SNRPD2 (CORUM) [PMID 15146077]; SNRPD3 (CORUM) [PMID 15146077]; SNRPE (CORUM) [PMID 15146077]; SNRPF (CORUM) [PMID 15146077]; SNRPG (CORUM) [PMID 15146077]; YBX1 (CORUM) [PMID 15146077]; ZCRB1 (CORUM) [PMID 15146077]; ZMAT5 (CORUM) [PMID 15146077].